xylonate dehydratase activity
Escherichia coli K-12, Gene Ontology annotations

Catalysis of the reaction: D-xylonate = 2-dehydro-3-deoxy-D-arabinonate + H2O.

Identifier: GO:0050401
Parent terms: is a hydro-lyase activity
Aspect: molecular function
Evidence codes: EXP inferred from experiment; IDA direct assay; IEA electronic annotation; IMP mutant phenotype; NAS non-traceable author statement

Genes annotated directly (2):
- yagF (D-xylonate dehydratase): enables, NAS PMID:21917451; EXP PMID:23233208; IDA PMID:29392388; IEA
- yjhG (D-xylonate dehydratase): enables, NAS PMID:21917451; IMP PMID:23233208; IDA PMID:26083940; IEA
